Organism: Mus musculus
Source: MSigDB 2026.2.Mm, Mammalian Phenotype Ontology

Members (18):
- Tmprss9 (transmembrane protease, serine 9)
- Trappc9 (trafficking protein particle complex 9)
- Hnrnph2 (heterogeneous nuclear ribonucleoprotein H2)
- Sctr (secretin receptor)
- Frmd5 (FERM domain containing 5)
- Gigyf1 (GRB10 interacting GYF protein 1)
- Frrs1l (ferric-chelate reductase 1 like)
- Src (src proto-oncogene, non-receptor tyrosine kinase)
- Shank3 (SH3 and multiple ankyrin repeat domains 3)
- Pcdh9 (protocadherin 9)
- Adnp (activity-dependent neuroprotective protein)
- Chmp4c (charged multivesicular body protein 4C)
- Wdr45 (WD repeat domain 45)
- Phf6 (PHD finger protein 6)
- Slc9a9 (solute carrier family 9 (sodium/hydrogen exchanger), member 9)
- Pcm1 (pericentriolar material 1)
- Phf21b (PHD finger protein 21B)
- Cmya5 (cardiomyopathy associated 5)

Gene set: MP_ABNORMAL_SOCIAL_RECOGNITION
any anomaly in the ability of an individual to recognize another individual of the same species during repeated encounters
Exact source: MP:0020396
